# NTRK2 (neurotrophic receptor tyrosine kinase 2)

Organism: Homo sapiens
Source: KEA3, ARCHS4.coexp library
Content: genes co-expressed with the kinase across public RNA-seq samples

Co-expressed genes (300):
SPAG9 THRA NMNAT2 UNC13A TSPAN3 CPLX2 MOBP RTN3 BSN RAB3C GALNT17 MTURN GPRC5B DDR1 TMEM151B ADCY1 AKAP6 RUNDC3A ATP2B3 RUFY3 PI15 SOX9 MAPK4 EPHB1 KCNJ10
RANBP3L FXYD6 ARHGEF9 DNAJC6 MAPRE3 FAT3 ELMOD1 ATP9A FIBIN PHYHIPL NCS1 MASP1 SLC4A4 ID4 CDC42EP4 FABP7 DKK3 SHC3 ENHO PPP2R2C KIF5C RBFOX1 SYT11 PLEKHB1 FEZ1
CKB GABBR2 SNCAIP AK5 PJA2 STMN3 ADCYAP1R1 CERS1 ARHGEF4 PSD3 SNPH DAAM2 RFX4 DCLK2 LSAMP SV2A GRIN2A NYAP1 FAM168A CADM3 KCNQ2 TRIL TPPP SEMA5B DLG2
CLU HPCAL4 CLASP2 AKAP11 ATP1A3 ATP1B2 FAM131B ABAT RGMA OLFM1 KIF1B ATRNL1 PTPRD SLC22A17 ASTN1 ADCY2 NAPB BCAN ATP2B2 KCNJ9 ADGRB2 GNAO1 FMNL2 SCHIP1 PSD
AHCYL1 CRISPLD1 PAQR6 DIRAS1 SLC6A1 PSD2 SCD5 PHF24 DNM1 GPM6B AGAP1 ABI2 CNTFR WLS PEA15 TMEM59L PLCB1 PAFAH1B1 PIP4K2B PTN ARNT2 KCNA2 IRX1 KIF3C ITM2C
TTYH1 CTNNA2 ARHGAP21 SV2B LRIG1 PTPRZ1 NSG2 SORT1 LRRC4B KIF1A SLIT1 WASF3 ASPNAT TUBB2A CA11 SCRN1 ITGB8 SORBS1 TRIM2 GRM3 B3GAT1 QKI NPAS3 SDC3 FGF1
SLCO1C1 MAGED4B GLUD1 DLG4 KIF21A TUBB2B RAPGEF4 SLC1A2 SLC39A12 TMOD2 LIFR SLC25A18 TNIK APLP1 ADAM22 LRP1B PHYHIP MAP2 CDO1 ATP1A2 PDZD4 HEY1 CADM2 TMEM47 CLIP3
NRCAM MAPK8IP1 ENO2 CLIP2 DTNA GDF1 DLGAP1 NKAIN3 NCAM1 CORO2B DOCK3 JAM2 FAM219A STX1B MTSS2 MLC1 SPARCL1 ACSL6 TTYH2 ADGRL3 PTPRA SYP GDI1 SOX8 PNMA8B
PALM SCN2A PACSIN1 CACNG7 CRB2 NDRG2 REEP2 PPP2R2B GABBR1 TAFA5 PNMA2 KCNN3 KIF5A B4GAT1 OLFM2 GRIN2B BAALC LONRF2 NDRG4 SYN1 PREX2 KNDC1 MEGF10 CALM1 GFAP
CAMK2A MBP SYN2 EDNRB PCDHGC3 RAB6B FAIM2 TMEM178B NCAN APBA1 BRSK1 STOX2 APP ADGRV1 RAPGEF5 FAM107A NDFIP1 PNMA1 PREPL SCAMP5 APBB1 PMP2 CTNND2 NTM GDPD2
KBTBD11 IDS PRRT2 CDH20 ETNPPL GLUL LMTK3 PFN2 FUT9 ADGRB3 CADM4 CSPG5 GAS7 JPH4 SEPTIN3 AQP4 SPTAN1 RIMS3 NACC2 IL17D FAM181B MAPT KIAA1549L MAP1A SFXN5
LRP4 CHL1 LYPD1 HIPK2 SOX2 GRM5 DCLK1 PLPP3 GABRG1 DIRAS2 OPCML APC SLC1A3 CLSTN1 CNTN1 ANK2 SERINC1 SNAP91 GRIA1 FZD3 NRXN2 MAPK10 FGFBP3 FMN2 NTRK3
